Organism: Homo sapiens
Source: miEAA, KEGG mature

microRNAs (378):
hsa-miR-6895-5p, hsa-miR-6873-5p, hsa-miR-570-3p, hsa-miR-664a-3p, hsa-miR-27b-3p, hsa-miR-3121-5p, hsa-miR-8081, hsa-miR-502-5p, hsa-miR-30c-1-3p, hsa-miR-1305, hsa-miR-6763-5p, hsa-miR-3529-5p, hsa-miR-4294, hsa-miR-548c-3p, hsa-miR-5195-3p, hsa-miR-4524b-3p, hsa-miR-130a-3p, hsa-miR-4649-3p, hsa-miR-5571-3p, hsa-miR-324-5p, hsa-miR-6825-5p, hsa-miR-3913-5p, hsa-miR-578, hsa-miR-1252-3p, hsa-miR-373-5p,
hsa-miR-522-3p, hsa-miR-1296-3p, hsa-miR-491-5p, hsa-miR-7158-3p, hsa-miR-431-5p, hsa-miR-3942-3p, hsa-miR-6778-3p, hsa-miR-3662, hsa-miR-5100, hsa-miR-6832-5p, hsa-miR-628-3p, hsa-miR-6814-5p, hsa-miR-371b-5p, hsa-miR-3973, hsa-miR-19b-1-5p, hsa-miR-504-3p, hsa-miR-302f, hsa-miR-7106-5p, hsa-miR-3689d, hsa-miR-4511, hsa-miR-3689b-3p, hsa-miR-185-5p, hsa-miR-6133, hsa-miR-148a-5p, hsa-miR-645,
hsa-miR-579-3p, hsa-miR-4781-5p, hsa-miR-4713-5p, hsa-miR-1224-5p, hsa-miR-2276-3p, hsa-miR-181d-3p, hsa-miR-6793-3p, hsa-let-7a-5p, hsa-miR-2467-3p, hsa-miR-342-5p, hsa-miR-1238-5p, hsa-miR-6883-5p, hsa-miR-8055, hsa-miR-3179, hsa-miR-500b-3p, hsa-miR-6129, hsa-miR-212-3p, hsa-miR-4534, hsa-miR-6124, hsa-miR-3929, hsa-miR-6787-3p, hsa-miR-6788-5p, hsa-miR-561-3p, hsa-miR-6085, hsa-miR-6086,
hsa-miR-449b-3p, hsa-miR-580-3p, hsa-miR-301b-3p, hsa-miR-4693-3p, hsa-miR-19b-2-5p, hsa-miR-140-5p, hsa-miR-377-5p, hsa-miR-670-5p, hsa-miR-10b-3p, hsa-miR-181d-5p, hsa-miR-135a-5p, hsa-miR-216b-5p, hsa-miR-379-5p, hsa-miR-6862-3p, hsa-miR-4712-3p, hsa-miR-5193, hsa-miR-6516-5p, hsa-miR-339-5p, hsa-miR-577, hsa-miR-1304-3p, hsa-miR-4300, hsa-let-7d-5p, hsa-miR-4658, hsa-miR-6791-3p, hsa-miR-4481,
hsa-miR-371a-5p, hsa-miR-615-3p, hsa-miR-574-5p, hsa-miR-301a-3p, hsa-miR-9-5p, hsa-miR-1247-3p, hsa-miR-5696, hsa-miR-5739, hsa-miR-6509-3p, hsa-miR-4668-5p, hsa-miR-3138, hsa-miR-4743-3p, hsa-miR-93-5p, hsa-miR-4478, hsa-miR-150-5p, hsa-miR-1825, hsa-miR-149-3p, hsa-miR-5196-5p, hsa-miR-1289, hsa-miR-6799-5p, hsa-miR-3620-3p, hsa-miR-1294, hsa-miR-143-5p, hsa-miR-3149, hsa-miR-3150a-3p,
hsa-miR-676-5p, hsa-miR-4458, hsa-miR-6777-3p, hsa-miR-920, hsa-miR-6840-3p, hsa-miR-485-5p, hsa-miR-216a-5p, hsa-miR-208a-5p, hsa-miR-202-3p, hsa-miR-4695-5p, hsa-miR-6881-3p, hsa-miR-1236-3p, hsa-miR-3680-5p, hsa-miR-411-5p, hsa-miR-6837-3p, hsa-miR-23b-3p, hsa-miR-18a-3p, hsa-miR-7975, hsa-miR-6888-5p, hsa-miR-4311, hsa-miR-548v, hsa-miR-6127, hsa-miR-6515-3p, hsa-miR-4745-5p, hsa-miR-629-3p,
hsa-miR-340-5p, hsa-miR-223-3p, hsa-miR-4722-5p, hsa-miR-1273h-5p, hsa-miR-3682-5p, hsa-miR-203b-3p, hsa-miR-455-3p, hsa-miR-4321, hsa-miR-181b-5p, hsa-miR-607, hsa-miR-4257, hsa-miR-424-3p, hsa-miR-4729, hsa-miR-6831-5p, hsa-miR-4423-5p, hsa-miR-887-5p, hsa-miR-6501-5p, hsa-miR-1911-5p, hsa-miR-3649, hsa-miR-187-5p, hsa-miR-6125, hsa-miR-6829-3p, hsa-miR-1179, hsa-miR-616-5p, hsa-miR-665,
hsa-miR-4652-3p, hsa-let-7f-5p, hsa-miR-6858-5p, hsa-miR-548p, hsa-miR-4776-3p, hsa-miR-548e-5p, hsa-miR-5584-3p, hsa-miR-135b-5p, hsa-miR-4740-3p, hsa-miR-1267, hsa-miR-627-3p, hsa-miR-6844, hsa-miR-19a-5p, hsa-miR-4327, hsa-miR-19b-3p, hsa-miR-484, hsa-miR-1285-5p, hsa-miR-6511a-5p, hsa-miR-664b-3p, hsa-miR-6722-5p, hsa-miR-524-5p, hsa-miR-1234-3p, hsa-miR-520g-3p, hsa-miR-744-3p, hsa-miR-6813-5p,
hsa-miR-335-5p, hsa-miR-6890-3p, hsa-miR-558, hsa-miR-7162-3p, hsa-miR-219b-3p, hsa-miR-361-3p, hsa-miR-139-3p, hsa-miR-221-3p, hsa-miR-106a-3p, hsa-miR-3613-3p, hsa-miR-4659b-5p, hsa-miR-106b-5p, hsa-miR-526b-5p, hsa-miR-3612, hsa-miR-6499-3p, hsa-miR-3122, hsa-miR-4284, hsa-miR-1264, hsa-miR-8063, hsa-miR-527, hsa-miR-6780a-5p, hsa-miR-4422, hsa-miR-1-3p, hsa-miR-6808-5p, hsa-miR-145-5p,
hsa-miR-3666, hsa-let-7b-5p, hsa-miR-181c-5p, hsa-miR-6784-3p, hsa-miR-186-3p, hsa-miR-7151-5p, hsa-miR-562, hsa-miR-510-3p, hsa-miR-96-5p, hsa-miR-345-5p, hsa-miR-499b-5p, hsa-miR-6893-5p, hsa-miR-6867-3p, hsa-miR-3202, hsa-miR-372-5p, hsa-miR-30b-3p, hsa-miR-450a-1-3p, hsa-miR-4659a-5p, hsa-miR-6513-5p, hsa-miR-6790-5p, hsa-miR-3671, hsa-miR-3927-3p, hsa-miR-30d-3p, hsa-miR-636, hsa-miR-3650,
hsa-miR-6779-5p, hsa-miR-222-3p, hsa-miR-192-5p, hsa-miR-3158-5p, hsa-miR-26b-5p, hsa-miR-34a-5p, hsa-miR-3692-3p, hsa-miR-3679-5p, hsa-miR-3180-5p, hsa-miR-5693, hsa-miR-30a-3p, hsa-miR-551b-5p, hsa-miR-19a-3p, hsa-miR-199a-5p, hsa-miR-650, hsa-miR-3663-3p, hsa-miR-1185-5p, hsa-miR-520d-5p, hsa-miR-6514-5p, hsa-miR-6736-3p, hsa-miR-30e-3p, hsa-miR-6884-5p, hsa-miR-203a-3p, hsa-miR-330-3p, hsa-miR-548o-3p,
hsa-miR-423-5p, hsa-let-7c-5p, hsa-miR-5698, hsa-miR-5591-5p, hsa-miR-384, hsa-miR-98-5p, hsa-miR-3915, hsa-miR-208b-5p, hsa-miR-4689, hsa-miR-6867-5p, hsa-miR-6130, hsa-miR-1909-5p, hsa-miR-4430, hsa-miR-885-5p, hsa-miR-5091, hsa-miR-134-5p, hsa-miR-181a-5p, hsa-miR-7-5p, hsa-miR-3184-5p, hsa-miR-1291, hsa-miR-367-5p, hsa-miR-6726-5p, hsa-miR-3175, hsa-miR-4670-3p, hsa-miR-4653-3p,
hsa-miR-5590-5p, hsa-miR-4510, hsa-miR-450b-5p, hsa-miR-590-3p, hsa-miR-129-5p, hsa-miR-4728-5p, hsa-miR-6088, hsa-miR-8082, hsa-miR-138-1-3p, hsa-miR-520h, hsa-miR-3148, hsa-miR-4768-3p, hsa-miR-6869-5p, hsa-miR-3689c, hsa-miR-143-3p, hsa-miR-30c-2-3p, hsa-miR-660-3p, hsa-miR-6785-5p, hsa-miR-3610, hsa-miR-4758-5p, hsa-miR-7854-3p, hsa-miR-224-5p, hsa-miR-877-3p, hsa-miR-6134, hsa-miR-4775,
hsa-miR-92a-3p, hsa-miR-3652, hsa-miR-4500, hsa-miR-3184-3p, hsa-miR-4747-5p, hsa-let-7i-5p, hsa-miR-125b-5p, hsa-miR-6851-5p, hsa-miR-1343-5p, hsa-miR-3135b, hsa-miR-940, hsa-miR-454-3p, hsa-miR-3605-5p, hsa-miR-1827, hsa-miR-3124-3p, hsa-miR-4760-3p, hsa-miR-4708-5p, hsa-miR-4309, hsa-let-7g-5p, hsa-miR-16-5p, hsa-miR-5582-3p, hsa-miR-140-3p, hsa-miR-4680-5p, hsa-miR-4770, hsa-miR-3198,
hsa-miR-924, hsa-miR-1910-3p, hsa-miR-624-5p, hsa-miR-130b-5p, hsa-miR-6165, hsa-miR-3689a-3p, hsa-miR-518a-5p, hsa-miR-24-3p, hsa-miR-4436b-5p, hsa-miR-3174, hsa-miR-7107-5p, hsa-miR-1323, hsa-miR-199b-5p, hsa-miR-7160-5p, hsa-miR-130b-3p, hsa-miR-4524a-3p, hsa-miR-939-5p, hsa-let-7e-5p, hsa-miR-4735-5p, hsa-miR-122-5p, hsa-miR-501-5p, hsa-miR-224-3p, hsa-miR-5009-3p, hsa-miR-4802-5p, hsa-miR-215-5p,
hsa-miR-4295, hsa-miR-890, hsa-miR-4698

microRNA set: Vitamin digestion and absorption
